Organism: Homo sapiens
Source: miEAA, HMDD precursor

microRNAs (68):
hsa-mir-143, hsa-mir-206, hsa-mir-182, hsa-mir-155, hsa-mir-34a, hsa-mir-409, hsa-mir-532, hsa-mir-204, hsa-mir-27a, hsa-mir-378a, hsa-mir-584, hsa-mir-140, hsa-mir-30c-2, hsa-mir-487a, hsa-mir-210, hsa-mir-23b, hsa-mir-15a, hsa-mir-184, hsa-mir-29a, hsa-mir-106b, hsa-mir-200c, hsa-mir-217, hsa-mir-29c, hsa-let-7d, hsa-mir-19a,
hsa-mir-425, hsa-mir-142, hsa-let-7e, hsa-mir-491, hsa-let-7b, hsa-let-7g, hsa-mir-145, hsa-mir-181a-2, hsa-mir-183, hsa-mir-107, hsa-mir-96, hsa-mir-429, hsa-mir-556, hsa-mir-452, hsa-mir-497, hsa-mir-146a, hsa-mir-502, hsa-mir-205, hsa-mir-141, hsa-mir-30a, hsa-mir-340, hsa-mir-185, hsa-mir-506, hsa-mir-21, hsa-mir-424,
hsa-mir-375, hsa-mir-492, hsa-mir-221, hsa-mir-136, hsa-mir-187, hsa-mir-216a, hsa-mir-122, hsa-mir-27b, hsa-mir-223, hsa-mir-200a, hsa-mir-144, hsa-mir-335, hsa-mir-126, hsa-let-7a-5p, hsa-mir-10b, hsa-mir-200b, hsa-mir-377, hsa-mir-195

microRNA set: Carcinoma, Renal Cell, Clear-Cell
